Organism: Homo sapiens
Source: Harmonizome dataset Hub Proteins Protein-Protein Interactions
Set type: hub protein
Association: protein-hub protein associations from aggregated protein-protein interaction data
Measurement: association by data aggregation

Genes (133):
- FANCA (FA complementation group A)
- SWAP70 (switching B cell complex subunit SWAP70)
- PINX1 (PIN2 (TERF1) interacting telomerase inhibitor 1)
- PC (pyruvate carboxylase)
- AKT1 (AKT serine/threonine kinase 1)
- SIRT1 (sirtuin 1)
- MED29 (mediator complex subunit 29)
- GABARAP (GABA type A receptor-associated protein)
- CHAF1A (chromatin assembly factor 1 subunit A)
- ESR1 (estrogen receptor 1)
- AGO1 (argonaute RISC component 1)
- YY1 (YY1 transcription factor)
- PLK3 (polo like kinase 3)
- AGO2 (argonaute RISC catalytic component 2)
- GZMB (granzyme B)
- CTNNBL1 (catenin beta like 1)
- MAPK8 (mitogen-activated protein kinase 8)
- ATR (ATR checkpoint kinase)
- H1-10 (H1.10 linker histone)
- NCAPG (non-SMC condensin I complex subunit G)
- LYAR (Ly1 antibody reactive)
- PRKCA (protein kinase C alpha)
- GH1 (growth hormone 1)
- MDM2 (MDM2 proto-oncogene)
- ARF1 (ARF GTPase 1)
- FANCC (FA complementation group C)
- CENPF (centromere protein F)
- NCOA6 (nuclear receptor coactivator 6)
- ALK (ALK receptor tyrosine kinase)
- CNBP (CCHC-type zinc finger nucleic acid binding protein)
- H2BC10 (H2B clustered histone 10)
- MED10 (mediator complex subunit 10)
- ALYREF (Aly/REF export factor)
- RPS27A (ribosomal protein S27a)
- H3-4 (H3.4 histone, cluster member)
- SHC1 (SHC adaptor protein 1)
- MED9 (mediator complex subunit 9)
- PLCG2 (phospholipase C gamma 2)
- ARRB2 (arrestin beta 2)
- UBC (ubiquitin C)
- CDK2 (cyclin dependent kinase 2)
- PADI4 (peptidyl arginine deiminase 4)
- IKBKE (inhibitor of nuclear factor kappa B kinase subunit epsilon)
- SMARCA4 (SWI/SNF related BAF chromatin remodeling complex subunit ATPase 4)
- RFC1 (replication factor C subunit 1)
- YBX3 (Y-box binding protein 3)
- H1-2 (H1.2 linker histone, cluster member)
- GZMM (granzyme M)
- PPID (peptidylprolyl isomerase D)
- CDK6 (cyclin dependent kinase 6)
- TOP2A (DNA topoisomerase II alpha)
- EP300 (EP300 lysine acetyltransferase)
- HMGA2 (high mobility group AT-hook 2)
- HAND2 (heart and neural crest derivatives expressed 2)
- H1-1 (H1.1 linker histone, cluster member)
- TCERG1 (transcription elongation regulator 1)
- CDKN2A (cyclin dependent kinase inhibitor 2A)
- PLK1 (polo like kinase 1)
- BARD1 (BRCA1 associated RING domain 1)
- MAP1LC3B (microtubule associated protein 1 light chain 3 beta)
- IRS1 (insulin receptor substrate 1)
- USF2 (upstream transcription factor 2, c-fos interacting)
- XPO1 (exportin 1)
- TP53 (tumor protein p53)
- HMGA1 (high mobility group AT-hook 1)
- TFAP2A (transcription factor AP-2 alpha)
- H2AC20 (H2A clustered histone 20)
- NOP2 (NOP2 nucleolar protein)
- RFC5 (replication factor C subunit 5)
- YWHAE (tyrosine 3-monooxygenase/tryptophan 5-monooxygenase activation protein epsilon)
- CSNK2A1 (casein kinase 2 alpha 1)
- YBX1 (Y-box binding protein 1)
- DDX21 (DExD-box helicase 21)
- CENPA (centromere protein A)
- MCC (MCC regulator of Wnt signaling pathway)
- NUCLEOLIN (nucleolin multifunctional protein)
- CDC14A (cell division cycle 14A)
- PARP1 (poly(ADP-ribose) polymerase 1)
- MAP3K14 (mitogen-activated protein kinase kinase kinase 14)
- TOP2B (DNA topoisomerase II beta)
- BRCA1 (BRCA1 DNA repair associated)
- DOT1L (DOT1 like histone lysine methyltransferase)
- PIK3R1 (phosphoinositide-3-kinase regulatory subunit 1)
- GABARAPL1 (GABA type A receptor associated protein like 1)
- SENP3 (SUMO specific peptidase 3)
- NSUN2 (NOP2/Sun RNA methyltransferase 2)
- ACTB (actin beta)
- MED19 (mediator complex subunit 19)
- MAP1LC3A (microtubule associated protein 1 light chain 3 alpha)
- H2BC21 (H2B clustered histone 21)
- HNRNPU (heterogeneous nuclear ribonucleoprotein U)
- CDK1 (cyclin dependent kinase 1)
- RRP1B (ribosomal RNA processing 1B)
- TOP1 (DNA topoisomerase I)
- DDX50 (DExD-box helicase 50)
- SRSF1 (serine and arginine rich splicing factor 1)
- ARRB1 (arrestin beta 1)
- H2AX (H2A.X variant histone)
- LIN54 (lin-54 DREAM MuvB core complex component)
- GABARAPL2 (GABA type A receptor associated protein like 2)
- RELA (RELA proto-oncogene, NF-kB subunit)
- TRAF6 (TNF receptor associated factor 6)
- NUMA1 (nuclear mitotic apparatus protein 1)
- DDX52 (DExD-box helicase 52)
- HDAC1 (histone deacetylase 1)
- H3C1 (H3 clustered histone 1)
- SUMO2 (small ubiquitin like modifier 2)
- HDAC2 (histone deacetylase 2)
- RFC2 (replication factor C subunit 2)
- ACACA (acetyl-CoA carboxylase alpha)
- HNRNPM (heterogeneous nuclear ribonucleoprotein M)
- NOP56 (NOP56 ribonucleoprotein)
- GADD45A (growth arrest and DNA damage inducible alpha)
- RPGR (retinitis pigmentosa GTPase regulator)
- CDT1 (chromatin licensing and DNA replication factor 1)
- OTUB1 (OTU deubiquitinase, ubiquitin aldehyde binding 1)
- GRB2 (growth factor receptor bound protein 2)
- EIF2AK2 (eukaryotic translation initiation factor 2 alpha kinase 2)
- HDLBP (high density lipoprotein binding protein)
- RARA (retinoic acid receptor alpha)
- NUP98 (nucleoporin 98 and 96 precursor)
- GRB7 (growth factor receptor bound protein 7)
- GSK3B (glycogen synthase kinase 3 beta)
- CASKIN1 (CASK interacting protein 1)
- PML (PML nuclear body scaffold)
- SREK1 (splicing regulatory glutamic acid and lysine rich protein 1)
- PRMT2 (protein arginine methyltransferase 2)
- RFC4 (replication factor C subunit 4)
- PTBP1 (polypyrimidine tract binding protein 1)
- H4C1 (H4 clustered histone 1)
- CSNK1E (casein kinase 1 epsilon)
- YWHAZ (tyrosine 3-monooxygenase/tryptophan 5-monooxygenase activation protein zeta)
- PA2G4 (proliferation-associated 2G4)

Gene set: NPM1
nucleophosmin (nucleolar phosphoprotein B23, numatrin). This gene encodes a phosphoprotein which moves between the nucleus and the cytoplasm. The gene product is thought to be involved in several processes including regulation of the ARF/p53 pathway. A number of genes are fusion partners have been characterized, in particular the anaplastic lymphoma kinase gene on chromosome 2. Mutations in this gene are associated with acute myeloid leukemia. More than a dozen pseudogenes of this gene have been identified. Alternative splicing results in multiple transcript variants.[provided by RefSeq, Nov 2009] (NCBI Entrez Gene Database, 4869)
Link: http://www.ncbi.nlm.nih.gov/gene/4869
